# VINDESINE

Organism: Homo sapiens
Source: Probes & Drugs

Targets (6):
- PTGS2 (prostaglandin-endoperoxide synthase 2): biochemical pActivity 4.96
- KCNH2 (potassium voltage-gated channel subfamily H member 2): biochemical pActivity 4.83
- GHSR (growth hormone secretagogue receptor): biochemical pActivity 5.19
- MLNR (motilin receptor): biochemical pActivity 5.32
- PTGS1 (prostaglandin-endoperoxide synthase 1): biochemical pActivity 4.6
- TUBB1 (tubulin beta 1 class VI): inhibitor
